# negative regulation of myofibroblast differentiation

Organism: Homo sapiens
Source: Gene Ontology annotations
Aspect: biological process
Evidence codes: IDA direct assay; IEA electronic annotation; IMP mutant phenotype; ISS sequence or structural similarity

Any process that stops, prevents or reduces the frequency, rate or extent of myofibroblast differentiation.

Genes annotated directly (7):
- MIR27B (microRNA 27b): acts upstream of, IDA (occurs in fibroblast of lung; causally upstream of negative regulation of extracellular matrix assembly) PMID:28095798
- MIR9-1 (microRNA 9-1): involved in, IMP (occurs in fibroblast of lung; causally upstream of negative regulation of extracellular matrix assembly; occurs in mesothelial cell; causally upstream of negative regulation of extracellular matrix assembly) PMID:26315535
- MIR98 (microRNA 98): involved in, IMP (occurs in fibroblast of cardiac tissue; causally upstream of negative regulation of extracellular matrix assembly) PMID:28251559
- PDCD4 (programmed cell death 4): involved in, IMP PMID:20533548
- RB1 (RB transcriptional corepressor 1): involved in, ISS (occurs in aortic valve leaflet; part of aortic valve morphogenesis); IEA
- TP53INP1 (tumor protein p53 inducible nuclear protein 1): involved in, IEA
- TSKU (tsukushi, small leucine rich proteoglycan): involved in, ISS; IEA

Identifier: GO:1904761
Synonyms: down regulation of myofibroblast cell differentiation; down regulation of myofibroblast differentiation; down-regulation of myofibroblast cell differentiation; down-regulation of myofibroblast differentiation; downregulation of myofibroblast cell differentiation; downregulation of myofibroblast differentiation
Parent terms: is a negative regulation of cell differentiation; is a regulation of myofibroblast differentiation
Regulates: negatively regulates myofibroblast differentiation
